# RNA uridylyltransferase activity

Organism: Xenopus tropicalis
Source: Gene Ontology annotations
Aspect: molecular function
Evidence codes: IBA biological aspect of ancestor; IEA electronic annotation

Catalysis of the reaction: UTP + RNA(n) = diphosphate + RNA(n+1).

Genes annotated directly (3):
- tut1 (terminal uridylyl transferase 1, U6 snRNA-specific): enables, IBA
- tut4 (terminal uridylyl transferase 4): enables, IEA; IBA
- tut7 (terminal uridylyl transferase 7): enables, IEA; IBA

Identifier: GO:0050265
Synonyms: poly(U) polymerase activity; polynucleotide uridylyltransferase activity; UTP:RNA uridylyltransferase activity
Parent terms: is a uridylyltransferase activity; is a catalytic activity, acting on RNA
